Organism: Homo sapiens
Source: Enrichr library BioPlex 2017
Set type: proteins that physically interact with the named protein or belong to its complex
Resource: http://bioplex.hms.harvard.edu/

Genes (24):
- TRIM44 (TRIM family member 44)
- MAGEB10 (MAGE family member B10)
- MECP2 (methyl-CpG binding protein 2)
- PRR11 (proline rich 11)
- RPL18 (ribosomal protein L18)
- RRP8 (ribosomal RNA processing 8)
- MACROH2A2 (macroH2A.2 histone)
- RBM34 (RNA binding motif protein 34)
- FGF3 (fibroblast growth factor 3)
- RPL37A (ribosomal protein L37a)
- KNOP1 (lysine rich nucleolar protein 1)
- CDX1 (caudal type homeobox 1)
- PUM3 (pumilio RNA binding family member 3)
- SRP68 (signal recognition particle 68)
- RPL30 (ribosomal protein L30)
- GPATCH4 (G-patch domain containing 4 (gene/pseudogene))
- CCDC59 (coiled-coil domain containing 59)
- RPL14 (ribosomal protein L14)
- FGF8 (fibroblast growth factor 8)
- PDGFB (platelet derived growth factor subunit B)
- RPS14 (ribosomal protein S14)
- NPM1 (nucleophosmin 1)
- RPL18A (ribosomal protein L18a)
- PLEKHO1 (pleckstrin homology domain containing O1)

Gene list: MYBBP1A
